Organism: Gallus gallus
Source: Gene Ontology annotations
Aspect: molecular function
Evidence codes: IBA biological aspect of ancestor; IEA electronic annotation

Genes annotated directly (1):
- RNGTT: enables, IEA; IBA

GO term: mRNA guanylyltransferase activity
Catalysis of the reaction: GTP + (5')pp-Pur-mRNA = diphosphate + G(5')ppp-Pur-mRNA; G(5')ppp-Pur-mRNA is mRNA containing a guanosine residue linked 5' through three phosphates to the 5' position of the terminal residue.
Identifier: GO:0004484
Synonyms: GTP:mRNA guanylyltransferase activity
Parent terms: is a RNA guanylyltransferase activity
